Gene list: postcentral gyrus, left, bank of the central sulcus
Species: Homo sapiens
Database: Harmonizome dataset Allen Brain Atlas Adult Human Brain Tissue Gene Expression Profiles
Set type: tissue
Association: gene-tissue associations by differential expression of gene across tissues
Measurement: gene expression by microarray

High expression (119):
CCL1, HGD, SOST, EDNRA, ITGA11, VIPR2, VWA2, SGCG, LAG3, SRL, HPSE, MOGAT1, IL7R, HES6, FGF18, BMP8A, FBXO33, DMRT3, PXDNL, CDKN2C, SLC25A25, JDP2, PTGS1, DPP4, PNKD,
VCX, CAMK2G, LYSMD4, VCX2, IGFBP2, VPS13D, CNNM1, GOLGA8CP, ANKRD62, TBC1D1, POTEF, ETV4, STAC2, SACK1D, NECAB3, OR1N2, VILL, CHGA, VSTM2A, SLC25A37, NEB, GNA14, OR2L13, DCTN1-AS1, LMOD3,
DPP8, SLC25A12, HHIPL2, MYL3, MYBBP1A, ATP1A4, TDO2, PLEKHH2, LAMA3, TRMT2B, SERTAD4, EEPD1, MRPL16, CD163L1, HDAC4, ATP2B2, CMYA5, PXYLP1, DPY19L2, POU6F2, IFT172, ELFN1, LOC389332, TCAF2, LINC01102,
OR2L2, NCKIPSD, CTSA, SLC39A14, MTFP1, PCNT, CEMIP, CAMTA2, EFNA5, TECTA, ECM1, KIF5A, IER5, TTC29, LOC100133150, MRPL33, TMEM127, ARHGEF7, RABL2A, CFHR4, ACVR1C, IGFL4, CHRNA1, LOC200726, SYCP2,
GREB1, EIF4E1B, TMT1B, DRC4, LRP5L, GSTA2, KCNS1, BID, SLC6A8, FYRD1, SKIDA1, RILP, SCRT1, COX7A1, SERGEF, RHBDL3, SLC4A9, TRIM54, IGFL2

Low expression (127):
SLC52A2, PLD6, CLDN6, TMEM87B, CHAC2, DCLRE1B, AKAP14, C6orf141, MTARC1, SHC1, OAZ3, ZNF765, ZNF808, RAVER2, ZDHHC12, CLTRN, SLA, GRID2, PDGFB, PYDC1, MTMR8, TXNRD3, OBSCN, ONECUT1, ZNF518B,
RRAGB, UBE2J1, ANO10, PKNOX1, ZNF229, KCTD12, LINC00977, CRLF3, KIF12, KPNB1, C3orf70, FBXL13, FOXN3-AS1, SNAI2, GLB1L, LRRC36, LCN12, CYP24A1, PRMT6, PUM3, DAND5, FNBP1L, CBLN1, RNGTT, RLIM,
RPP38-DT, ASS1, TMTC3, SNX2, TLL1, LRRC3B, RIN3, TRHR, IKZF5, GOLPH3L, LOC439933, POLR2L, OBSCN-AS1, ARSD, ZNF845, DR1, ST20, CCDC148, SPC25, ARHGAP12, LOC100133211, IL33, IL31, ETNK1, CROT,
STT3B, TRIM27, KCNK13, SUCO, KRABD4, ZNF471, APOO, ST20-AS1, KNCN, LOC391722, ZNF19, TMEM238, MINPP1, NRP2, RPN2, CNN3, ROBO1, PGM5-AS1, ADIG, HKDC1, CADM1, LIX1L, SLC7A3, LINC02076, FZD1,
SYNRG, FLJ38379, LOC100288798, APOBEC3F, LOC642852, MMGT1, FOXD2, DDX6, TAF9B, CD99P1, L3MBTL1, ACSM5, CCDC112, ZNF285, OPRM1, RCN1, EPB42, NANP, ZNF613, RPAP3, ZNF790, KDM1B, RHOD, FOLR1, ECHDC3,
PGAP1, KLK10
